18694480-Table2
Homo sapiens, Harmonizome dataset GeneSigDB Published Gene Signatures

Study: PMID:18694480
Link: http://genesigdb.org/genesigdb/signaturedetail.jsp?signatureId=18694480-Table2
Set type: PubMedID
Association: gene-PubMedID associations by PubMedID of publication reporting gene signature
Measurement: association by data aggregation

Genes (23):
ADK, BIRC5, CCNA2, CDCA5, DTYMK, FEN1, H2AZ1, ID1, KPNA2, LOXL2, MCM2, MCM3, MCM7, PCLAF, PRC1, RRM1, RRM2, STMN1, TYMS, UBE2C, UBE2T, UHRF1, ZWINT
